ZNF296 (Homo sapiens): relations recorded in MSigDB transcription factor motif sets

ZNF296 has its expression controlled by ESRRA; ETS1; ETS2; IRF1; IRF8; MAFG; MAX; MYB; MYC; MYCN; NFE2L1; PAX4; POU2F1; POU3F1; RORA; SMAD4; SP1; SREBF1; STAT1; STAT2; STAT3; TCF3; ZEB1.